Relations of Homo sapiens DDX21 in curated interaction databases, through Pathway Commons (part 1 of 2)

DDX21 interacts with AATF (BioGRID) [PMID 31363146]; ABT1 (BioGRID) [PMID 33961781]; ACE2 (BioGRID) [PMID 36057605]; ACIN1 (BioGRID) [PMID 35271311]; ACTC1 (BioGRID) [PMID 30890647]; ADAR (BioGRID) [PMID 35271311]; ADARB1 (BioGRID) [PMID 32433965, 33961781]; AGO1 (BioGRID) [PMID 17932509]; AGO2 (BioGRID) [PMID 17932509]; AHCY (IntAct) [PMID 28877994]; AICDA (BioGRID) [PMID 23277564]; AKAP8 (BioGRID) [PMID 35271311]; AKAP8L (BioGRID) [PMID 35271311]; ALYREF (BioGRID) [PMID 35271311]; ANKRD55 (BioGRID) [PMID 31620119]; ANLN (BioGRID) [PMID 31586073]; ANOS1 (BioGRID) [PMID 33961781]; APC (BioGRID) [PMID 35271311]; APOBEC3C (BioGRID) [PMID 33961781]; APP (IntAct) [PMID 30664241]; APTX (BioGRID) [PMID 15367657]; ARGLU1 (BioGRID) [PMID 35271311]; ARHGAP24 (BioGRID) [PMID 36168627]; ARIH2 (BioGRID) [PMID 31253590]; ARMC8 (BioGRID) [PMID 33961781].
DDX21 interacts with ATF1 (BioGRID) [PMID 29884807]; ATP1A1 (BioGRID) [PMID 35681168]; AURKB (BioGRID) [PMID 31586073]; BAG1 (BioGRID) [PMID 34428256]; BAZ1B (BioGRID) [PMID 35831314]; BCLAF1 (BioGRID) [PMID 35271311]; BIRC3 (BioGRID) [PMID 30948266]; BMS1 (BioGRID) [PMID 33961781]; BRCA1 (BioGRID) [PMID 26831064]; BRD7 (BioGRID) [PMID 30940648]; BRIX1 (BioGRID) [PMID 33961781]; BTRC (BioGRID) [PMID 36199071]; C1QBP (IntAct/BioGRID) [PMID 28565870, 32877691, 33961781, 35271311]; C1orf131 (BioGRID) [PMID 26472760]; C8orf33 (BioGRID) [PMID 33961781]; CALM1 (BioGRID) [PMID 15840729]; CALM2 (BioGRID) [PMID 15840729]; CALM3 (BioGRID) [PMID 15840729]; CAMK2A (IntAct/BioGRID) [PMID 31980649]; CARF (IntAct) [PMID 32814053]; CASC3 (BioGRID) [PMID 35271311]; CBX1 (HPRD) [PMID 17158748]; CBX5 (HPRD) [PMID 17158748]; CBX6 (BioGRID) [PMID 33961781]; CCAR2 (BioGRID) [PMID 35271311].
DDX21 interacts with CCDC137 (BioGRID) [PMID 33961781]; CCDC140 (BioGRID) [PMID 33961781]; CCDC8 (BioGRID) [PMID 24711643]; CCDC86 (BioGRID) [PMID 33961781]; CCNF (BioGRID) [PMID 33729478, 36114006]; CCNT1 (BioGRID) [PMID 35271311]; CDC42BPB (IntAct) [PMID 17353931]; CDC5L (BioGRID) [PMID 20467437]; CDK11A (BioGRID) [PMID 35271311]; CDK2 (BioGRID) [PMID 21319273]; CDK9 (IntAct/DIP/BioGRID) [PMID 25470060, 26209609, 35271311]; CDKN2AIP (BioGRID) [PMID 33961781]; CEBPZ (BioGRID) [PMID 33961781]; CENPN (BioGRID) [PMID 33961781]; CENPQ (BioGRID) [PMID 33961781]; CENPV (BioGRID) [PMID 33961781]; CEP250 (BioGRID) [PMID 23443559]; CEP63 (IntAct) [PMID 35709258]; CFTR (IntAct) [PMID 29924966, 36012204]; CHD3 (BioGRID) [PMID 28977666]; CHD4 (BioGRID) [PMID 28977666]; CHERP (BioGRID) [PMID 35271311]; CHMP4B (BioGRID) [PMID 31586073]; CHMP4C (BioGRID) [PMID 31586073]; CHTOP (BioGRID) [PMID 35271311].
DDX21 interacts with CIC (BioGRID) [PMID 29844126]; CIT (BioGRID) [PMID 31586073]; CLTCL1 (BioGRID) [PMID 33961781]; CNBP (IntAct/BioGRID) [PMID 28514442, 33961781]; COX15 (IntAct/BioGRID) [PMID 29128334]; CRNKL1 (BioGRID) [PMID 35271311]; CSNK2A1 (IntAct/BioGRID) [PMID 22113938]; CTBP1 (IntAct) [PMID 31041561]; CTCF (IntAct/BioGRID) [PMID 33961781, 34591612]; CTNNBL1 (BioGRID) [PMID 21385873]; CTR9 (BioGRID) [PMID 35271311]; CTTN (IntAct) [PMID 28877994]; CUL3 (BioGRID) [PMID 21145461, 35563538]; CUL4A (BioGRID) [PMID 21145461]; CUL4B (BioGRID) [PMID 28225217]; CUL7 (BioGRID) [PMID 24711643]; CWF19L2 (BioGRID) [PMID 35271311]; DCAF13 (BioGRID) [PMID 29499938]; DCPS (BioGRID) [PMID 29478914]; DDRGK1 (BioGRID) [PMID 32807901]; DDX17 (BioGRID) [PMID 35271311]; DDX18 (BioGRID) [PMID 33961781]; DDX23 (BioGRID) [PMID 34079125, 35271311]; DDX24 (BioGRID) [PMID 33961781, 35864588]; DDX27 (BioGRID) [PMID 33961781].
DDX21 interacts with DDX31 (BioGRID) [PMID 33961781]; DDX39B (BioGRID) [PMID 35271311]; DDX5 (BioGRID) [PMID 35271311]; DDX50 (BioGRID) [PMID 26344197, 33961781, 35271311]; DDX51 (BioGRID) [PMID 33961781]; DDX54 (BioGRID) [PMID 33961781]; DDX6 (IntAct/BioGRID) [PMID 35107372, 35271311]; DEK (BioGRID/HPRD) [PMID 17158748, 35831314]; DHX30 (BioGRID) [PMID 35271311]; DHX57 (BioGRID) [PMID 33961781]; DHX9 (IntAct/BioGRID) [PMID 15034300, 35271311, 35831314]; DISP3 (IntAct/BioGRID) [PMID 30021884]; DKC1 (IntAct/DIP/BioGRID) [PMID 25470060, 33961781, 35271311]; DLST (IntAct/BioGRID) [PMID 29128334]; DNAJC1 (BioGRID) [PMID 33957083]; DNAJC2 (BioGRID) [PMID 33957083]; DNAJC25 (BioGRID) [PMID 33957083]; DNAJC9 (BioGRID) [PMID 33957083]; DNM1L (IntAct/BioGRID) [PMID 29128334]; DOCK3 (IntAct/BioGRID) [PMID 30021884]; DOT1L (BioGRID) [PMID 20431927, 35850772]; DRG1 (BioGRID) [PMID 35271311]; DUX4 (IntAct/BioGRID) [PMID 26816005]; E2F3 (IntAct) [PMID 22157815]; E4F1 (IntAct/BioGRID) [PMID 28514442, 33961781].
DDX21 interacts with EBNA1BP2 (BioGRID) [PMID 26186194, 33961781]; ECT2 (BioGRID) [PMID 31586073]; EED (IntAct/BioGRID) [PMID 24457600, 26496610]; EFTUD2 (BioGRID) [PMID 22939629, 28515276, 35271311]; EIF3A (BioGRID) [PMID 35271311]; EIF3H (BioGRID) [PMID 35271311]; EIF3K (BioGRID) [PMID 35271311]; EIF3M (BioGRID) [PMID 35271311]; EIF4A3 (BioGRID) [PMID 35271311]; EIF4G1 (BioGRID) [PMID 24248602]; ELAVL1 (BioGRID) [PMID 35271311]; EPSTI1 (IntAct/BioGRID) [PMID 30021884]; ERG (BioGRID) [PMID 24591637]; ERH (BioGRID) [PMID 35271311]; ESR1 (IntAct/BioGRID) [PMID 21182205]; EZH2 (BioGRID) [PMID 36517590]; FAM120A (BioGRID) [PMID 35271311]; FANCD2 (BioGRID) [PMID 31180492]; FAU (BioGRID) [PMID 35271311]; FBL (IntAct/DIP/BioGRID) [PMID 25470060, 29568061]; FBXO42 (BioGRID) [PMID 36129980]; FBXO44 (IntAct/BioGRID) [PMID 30021884]; FBXO6 (BioGRID) [PMID 22268729]; FBXW7 (BioGRID) [PMID 33658012]; FGF13 (BioGRID) [PMID 33961781].
DDX21 interacts with FGF3 (IntAct/BioGRID) [PMID 28514442]; FGF8 (IntAct/BioGRID) [PMID 28514442]; FGFBP1 (BioGRID) [PMID 33961781]; FN1 (BioGRID) [PMID 19738201]; FOLH1 (IntAct/BioGRID) [PMID 30021884]; FOXO1 (BioGRID) [PMID 36964488]; FTSJ3 (BioGRID) [PMID 22939629, 33961781]; FUS (BioGRID) [PMID 29884807]; FZR1 (BioGRID) [PMID 33306668]; G3BP1 (IntAct/BioGRID) [PMID 26777405, 34901782]; G3BP2 (IntAct) [PMID 34901782]; GABARAP (IntAct) [PMID 20562859]; GABARAPL1 (IntAct) [PMID 20562859]; GABARAPL2 (IntAct) [PMID 20562859]; GEMIN5 (BioGRID) [PMID 35271311]; GH1 (IntAct) [PMID 17353931]; GLDC (BioGRID) [PMID 34244482]; GLYR1 (BioGRID) [PMID 33961781]; GNL2 (BioGRID) [PMID 33961781]; GPATCH4 (IntAct/BioGRID) [PMID 28514442, 33961781]; GRK5 (BioGRID) [PMID 22952844]; GRSF1 (BioGRID) [PMID 32877691]; GRWD1 (BioGRID) [PMID 29991511]; GTPBP10 (BioGRID) [PMID 33961781]; GTPBP4 (BioGRID) [PMID 33961781].
DDX21 interacts with H1-1 (HPRD) [PMID 17158748]; H1-10 (BioGRID) [PMID 35271311]; H1-2 (IntAct/BioGRID/HPRD) [PMID 17158748, 30021884, 33961781]; H1-4 (BioGRID) [PMID 33961781]; H1-5 (BioGRID) [PMID 33961781]; H1-6 (IntAct/BioGRID) [PMID 28514442]; H1-7 (BioGRID) [PMID 33961781]; H2AB2 (BioGRID) [PMID 33961781]; H2AB3 (BioGRID) [PMID 33961781]; H2AC11 (BioGRID) [PMID 33961781]; H2AC13 (BioGRID) [PMID 33961781]; H2AC15 (BioGRID) [PMID 33961781]; H2AC16 (BioGRID) [PMID 33961781]; H2AC17 (BioGRID) [PMID 33961781]; H2AC20 (BioGRID) [PMID 33961781]; H2AC4 (BioGRID) [PMID 27248496, 33961781]; H2AC8 (BioGRID) [PMID 27248496, 33961781]; H2AX (BioGRID/HPRD) [PMID 17158748, 23145133]; H2BC10 (HPRD) [PMID 17158748]; H2BC4 (HPRD) [PMID 17158748]; H2BC6 (HPRD) [PMID 17158748]; H2BC7 (HPRD) [PMID 17158748]; H2BC8 (HPRD) [PMID 17158748]; H3-3A (HPRD) [PMID 17158748]; H3-3B (HPRD) [PMID 17158748].
DDX21 interacts with H3C1 (BioGRID) [PMID 26527279]; H3C10 (BioGRID) [PMID 26527279]; H3C11 (BioGRID) [PMID 26527279]; H3C12 (BioGRID) [PMID 26527279]; H3C2 (BioGRID) [PMID 26527279]; H3C3 (BioGRID) [PMID 26527279]; H3C4 (BioGRID) [PMID 26527279]; H3C6 (BioGRID) [PMID 26527279]; H3C7 (BioGRID) [PMID 26527279]; H3C8 (BioGRID) [PMID 26527279]; H4C1 (BioGRID) [PMID 30804502]; H4C11 (BioGRID) [PMID 30804502]; H4C12 (BioGRID) [PMID 30804502]; H4C13 (BioGRID) [PMID 30804502]; H4C14 (BioGRID) [PMID 30804502]; H4C15 (BioGRID) [PMID 30804502]; H4C16 (BioGRID) [PMID 30804502]; H4C2 (BioGRID) [PMID 30804502]; H4C3 (BioGRID) [PMID 30804502]; H4C4 (BioGRID) [PMID 30804502]; H4C5 (BioGRID) [PMID 30804502]; H4C6 (BioGRID) [PMID 30804502]; H4C8 (BioGRID) [PMID 30804502]; H4C9 (BioGRID) [PMID 30804502]; HDAC1 (HPRD) [PMID 17158748].
DDX21 interacts with HDAC2 (BioGRID) [PMID 30737378]; HDAC4 (BioGRID) [PMID 27684187]; HDAC6 (BioGRID) [PMID 35676659]; HDGF (IntAct/BioGRID) [PMID 21907836]; HEXIM1 (IntAct/DIP/BioGRID) [PMID 25470060, 29845934, 35271311]; HLA-B (IntAct) [PMID 17353931]; HNF4A (BIND) [PMID 14988562]; HNRNPA0 (BioGRID) [PMID 35271311]; HNRNPA1 (IntAct/BioGRID) [PMID 22446626, 30021884, 35271311]; HNRNPA2B1 (BioGRID) [PMID 35271311]; HNRNPA3 (BioGRID) [PMID 35271311]; HNRNPAB (BioGRID) [PMID 35271311]; HNRNPC (IntAct/BioGRID) [PMID 15034300, 30021884, 35271311, 35831314]; HNRNPD (BioGRID) [PMID 35271311]; HNRNPDL (BioGRID) [PMID 35271311]; HNRNPK (BioGRID) [PMID 35271311]; HNRNPL (BioGRID) [PMID 35271311]; HNRNPM (BioGRID) [PMID 35271311]; HNRNPR (BioGRID) [PMID 22939629, 35271311]; HNRNPU (IntAct/BioGRID) [PMID 26496610, 35271311]; HNRNPUL2 (BioGRID) [PMID 35271311]; HP1BP3 (BioGRID) [PMID 33961781]; HSCB (IntAct/BioGRID) [PMID 28380382]; HSPA1A (BioGRID) [PMID 32687490]; HSPA1B (BioGRID) [PMID 32687490].
DDX21 interacts with HSPA6 (HPRD) [PMID 17158748]; HSPA7 (BioGRID) [PMID 32687490]; HSPA8 (BioGRID) [PMID 32687490]; HTT (IntAct) [PMID 32814053]; HUWE1 (BioGRID) [PMID 25147182]; IBTK (IntAct/BioGRID) [PMID 26496610]; IFI16 (IntAct/BioGRID) [PMID 25665578, 31665637]; IGF2BP1 (BioGRID) [PMID 35271311]; IGF2BP2 (BioGRID) [PMID 35271311]; IGF2BP3 (BioGRID) [PMID 35271311]; IK (BioGRID) [PMID 22939629]; IKBKE (IntAct) [PMID 17353931]; IKZF1 (BioGRID) [PMID 35583604]; IKZF3 (BioGRID) [PMID 35583604]; IL7R (BioGRID) [PMID 23151878]; ILF2 (BioGRID) [PMID 35271311]; ILF3 (BioGRID) [PMID 33961781, 35271311]; ILK (IntAct/BioGRID) [PMID 25852190]; IMP4 (BioGRID) [PMID 33961781]; INO80B (BioGRID) [PMID 28561026]; ITFG1 (BioGRID) [PMID 25437307]; ITGA4 (BioGRID) [PMID 22623428]; IVNS1ABP (BioGRID) [PMID 23825951]; JUN (IntAct/BioGRID/HPRD) [PMID 11823437, 25609649]; KBTBD4 (BioGRID) [PMID 33417871].
DDX21 interacts with KCTD9 (BioGRID) [PMID 36055981]; KHDRBS1 (BioGRID) [PMID 35271311]; KIF14 (BioGRID) [PMID 31586073]; KIF20A (BioGRID) [PMID 31586073]; KIF23 (BioGRID) [PMID 31586073]; KIN (BioGRID) [PMID 24140279]; KLC1 (BioGRID) [PMID 35831314]; KPNA1 (BioGRID) [PMID 33961781, 35271311]; KPNA2 (BioGRID) [PMID 35271311]; KPNA3 (IntAct/BioGRID) [PMID 25416956, 33961781, 35271311]; KPNA4 (BioGRID) [PMID 33961781, 35271311]; KPNB1 (BioGRID) [PMID 35271311]; KRI1 (BioGRID) [PMID 33961781]; KRR1 (BioGRID) [PMID 33961781]; L1TD1 (IntAct) [PMID 25702638]; LAMP2 (BioGRID) [PMID 22939629]; LARP1 (BioGRID) [PMID 35271311, 35831314]; LARP7 (IntAct/DIP/BioGRID) [PMID 25470060, 26725010, 29845934, 33961781, 35271311]; LGR4 (BioGRID) [PMID 24639526]; LILRA3 (HPRD) [PMID 17158748]; LIN28A (IntAct) [PMID 34816099]; LIN28B (BioGRID) [PMID 33961781]; LITAF (IntAct) [PMID 32814053]; LLPH (BioGRID) [PMID 33961781, 35271311]; LMNA (BioGRID) [PMID 25948554].
DDX21 interacts with LMNB1 (BioGRID) [PMID 22939629, 35271311]; LOXL2 (BioGRID) [PMID 31409639]; LRRC59 (BioGRID) [PMID 32788342]; LRRK2 (IntAct) [PMID 31046837]; LSM2 (BioGRID) [PMID 35271311]; LUZP4 (BioGRID) [PMID 25662211]; LYAR (IntAct/BioGRID) [PMID 17353931, 33961781]; LYN (BioGRID) [PMID 23503679]; MACROD1 (BioGRID) [PMID 25735744]; MACROH2A1 (HPRD) [PMID 17158748]; MACROH2A2 (IntAct/BioGRID) [PMID 28514442]; MAGEB2 (BioGRID) [PMID 33961781]; MAGOHB (BioGRID) [PMID 35271311]; MAK16 (BioGRID) [PMID 33961781]; MAP1B (BioGRID) [PMID 35777956]; MAP3K14 (IntAct) [PMID 14743216]; MAPKAPK2 (BioGRID) [PMID 33961781]; MAPRE1 (BioGRID) [PMID 35271311]; MAPT (IntAct) [PMID 32814053]; MAST3 (IntAct/BioGRID) [PMID 25852190]; MATR3 (BioGRID) [PMID 29511296, 35271311]; MCC (IntAct) [PMID 17353931]; MCM2 (BioGRID) [PMID 25963833]; MCM5 (BioGRID) [PMID 25963833]; MCM7 (IntAct) [PMID 23764002].
DDX21 interacts with MECP2 (IntAct/BioGRID) [PMID 28514442]; MED12 (BioGRID) [PMID 27684187]; MED19 (IntAct) [PMID 15175163]; MEN1 (BioGRID) [PMID 35850772]; MEPCE (BioGRID) [PMID 29845934, 35271311]; METTL14 (IntAct/BioGRID) [PMID 29507755]; MEX3C (IntAct) [PMID 22863774]; MIR1-1 (BioGRID) [PMID 28431233]; MIR1-2 (BioGRID) [PMID 28431233]; MIR106A (BioGRID) [PMID 28431233]; MIR106B (BioGRID) [PMID 28431233]; MIR107 (BioGRID) [PMID 28431233]; MIR10B (BioGRID) [PMID 28431233]; MIR122 (BioGRID) [PMID 28431233]; MIR128-1 (BioGRID) [PMID 28431233]; MIR128-2 (BioGRID) [PMID 28431233]; MIR138-1 (BioGRID) [PMID 28431233]; MIR138-2 (BioGRID) [PMID 28431233]; MIR140 (BioGRID) [PMID 28431233]; MIR141 (BioGRID) [PMID 28431233]; MIR143 (BioGRID) [PMID 28431233]; MIR145 (BioGRID) [PMID 28431233]; MIR155 (BioGRID) [PMID 28431233]; MIR15A (BioGRID) [PMID 28431233]; MIR15B (BioGRID) [PMID 28431233].
DDX21 interacts with MIR16-1 (BioGRID) [PMID 28431233]; MIR16-2 (BioGRID) [PMID 28431233]; MIR17 (BioGRID) [PMID 28431233]; MIR18A (BioGRID) [PMID 28431233]; MIR18B (BioGRID) [PMID 28431233]; MIR199A1 (BioGRID) [PMID 28431233]; MIR199A2 (BioGRID) [PMID 28431233]; MIR19A (BioGRID) [PMID 28431233]; MIR19B1 (BioGRID) [PMID 28431233]; MIR19B2 (BioGRID) [PMID 28431233]; MIR200A (BioGRID) [PMID 28431233]; MIR200B (BioGRID) [PMID 28431233]; MIR200C (BioGRID) [PMID 28431233]; MIR205 (BioGRID) [PMID 28431233]; MIR206 (BioGRID) [PMID 28431233]; MIR20A (BioGRID) [PMID 28431233]; MIR20B (BioGRID) [PMID 28431233]; MIR21 (BioGRID) [PMID 28431233]; MIR214 (BioGRID) [PMID 28431233]; MIR221 (BioGRID) [PMID 28431233]; MIR222 (BioGRID) [PMID 28431233]; MIR25 (BioGRID) [PMID 28431233]; MIR29A (BioGRID) [PMID 28431233]; MIR29B1 (BioGRID) [PMID 28431233]; MIR29B2 (BioGRID) [PMID 28431233].
DDX21 interacts with MIR29C (BioGRID) [PMID 28431233]; MIR31 (BioGRID) [PMID 28431233]; MIR34A (BioGRID) [PMID 28431233]; MIR34B (BioGRID) [PMID 28431233]; MIR34C (BioGRID) [PMID 28431233]; MIR363 (BioGRID) [PMID 28431233]; MIR429 (BioGRID) [PMID 28431233]; MIR451A (BioGRID) [PMID 28431233]; MIR7-2 (BioGRID) [PMID 28431233]; MIR7-3 (BioGRID) [PMID 28431233]; MIR9-1 (BioGRID) [PMID 28431233]; MIR9-2 (BioGRID) [PMID 28431233]; MIR9-3 (BioGRID) [PMID 28431233]; MIR92A1 (BioGRID) [PMID 28431233]; MIR92A2 (BioGRID) [PMID 28431233]; MIR93 (BioGRID) [PMID 28431233]; MIR98 (BioGRID) [PMID 28431233]; MIRLET7A1 (BioGRID) [PMID 28431233]; MIRLET7A2 (BioGRID) [PMID 28431233]; MIRLET7A3 (BioGRID) [PMID 28431233]; MIRLET7B (BioGRID) [PMID 28431233]; MIRLET7C (BioGRID) [PMID 28431233]; MIRLET7D (BioGRID) [PMID 28431233]; MIRLET7E (BioGRID) [PMID 28431233]; MIRLET7F1 (BioGRID) [PMID 28431233].
DDX21 interacts with MIRLET7F2 (BioGRID) [PMID 28431233]; MIRLET7G (BioGRID) [PMID 28431233]; MIRLET7I (BioGRID) [PMID 28431233]; MNDA (IntAct/BioGRID) [PMID 25665578]; MOV10 (IntAct/BioGRID) [PMID 33961781, 35107372]; MRPL2 (BioGRID) [PMID 33961781]; MSX2 (BioGRID) [PMID 35356984]; MT-CO2 (BioGRID) [PMID 30021884]; MTCL1 (BioGRID) [PMID 35271311]; MTDH (IntAct/BioGRID) [PMID 34591612]; MTF1 (BioGRID) [PMID 28416769]; MTREX (BioGRID) [PMID 35271311]; MYBBP1A (BioGRID) [PMID 33961781]; MYC (BioGRID) [PMID 29467282, 30415952, 35013218, 36424410]; MYCN (BioGRID) [PMID 35013218]; MYO1C (BioGRID) [PMID 22939629, 35831314]; NAA40 (BioGRID) [PMID 33916271]; NAPA (IntAct) [PMID 28877994]; NAPG (IntAct) [PMID 28877994]; NCBP1 (IntAct/BioGRID) [PMID 32960270, 35271311]; NCBP2 (IntAct/BioGRID) [PMID 32960270, 35271311]; NCBP3 (IntAct) [PMID 32960270]; NCF2 (IntAct/BioGRID) [PMID 30021884]; NCL (BioGRID) [PMID 27049334]; NDN (IntAct/BioGRID) [PMID 32529326].
DDX21 interacts with NEIL1 (BioGRID) [PMID 33961781]; NEK4 (IntAct/BioGRID) [PMID 25798074]; NFAT5 (BioGRID) [PMID 33961781]; NFIA (BioGRID) [PMID 22939629]; NFKB1 (IntAct) [PMID 25609649]; NFKB2 (IntAct) [PMID 14743216]; NHP2 (BioGRID) [PMID 33961781]; NIFK (IntAct/BioGRID) [PMID 28514442, 33961781, 34079125]; NIP7 (BioGRID) [PMID 33961781]; NKRF (BioGRID) [PMID 35271311]; NMNAT1 (BioGRID) [PMID 33961781]; NOC2L (BioGRID) [PMID 33961781]; NOC3L (BioGRID) [PMID 33961781]; NOP2 (BioGRID) [PMID 22939629, 33961781]; NOP56 (IntAct/BioGRID) [PMID 12777385, 26496610, 34079125]; NOP58 (IntAct/DIP) [PMID 25470060]; NPM1 (IntAct/BioGRID) [PMID 20431927, 22939629, 26186194, 28514442]; NPM3 (BioGRID) [PMID 33961781]; NR2C2 (BioGRID) [PMID 30463901]; NSA2 (BioGRID) [PMID 33961781]; NSD2 (BioGRID) [PMID 33961781]; NTRK1 (BioGRID) [PMID 25921289]; NUDCD1 (IntAct) [PMID 29021621]; NUDCD2 (BioGRID) [PMID 32665550]; NUP153 (BioGRID) [PMID 35271311].
DDX21 interacts with NUPR1 (BioGRID) [PMID 32780723]; NVL (BioGRID) [PMID 33961781]; OASL (BioGRID) [PMID 33961781]; OBSL1 (BioGRID) [PMID 24711643]; PA2G4 (BioGRID) [PMID 19037095]; PABPC1 (BioGRID) [PMID 35271311]; PABPN1 (BioGRID) [PMID 35271311]; PAGE4 (BioGRID) [PMID 32698014]; PAN2 (BioGRID) [PMID 23398456]; PARP1 (BioGRID/HPRD) [PMID 17158748, 22939629]; PCDH7 (BioGRID) [PMID 36762613]; PCDHA2 (BioGRID) [PMID 22939629]; PCK1 (BioGRID) [PMID 21726808]; PDCD11 (BioGRID) [PMID 33961781]; PDS5A (BioGRID) [PMID 22939629]; PHB1 (BioGRID) [PMID 27025967]; PHF10 (BioGRID) [PMID 33961781]; PHF14 (HPRD) [PMID 17158748]; PHGDH (IntAct) [PMID 28877994]; PIAS1 (BioGRID/HPRD) [PMID 9177271, 34537242]; PIH1D1 (BioGRID) [PMID 28515276]; PINK1 (BioGRID) [PMID 31300519]; PINX1 (IntAct) [PMID 17353931]; PLEKHA4 (BioGRID) [PMID 31091453]; PLEKHA7 (IntAct) [PMID 28877994].